Disease: multiple epiphyseal dysplasia 5
Species: Rattus norvegicus
Database: Rat Genome Database disease ontology annotations
Description: A multiple epiphyseal dysplasia that has material basis in heterozygous mutation in the MATN3 gene on chromosome 2p24.
Identifier: DOID:0070299
Synonyms: BHMED; bilateral hereditary microepiphyseal dysplasia; EDM5; multiple epiphyseal dysplasia, MATN3-related; MULTIPLE EPIPHYSEAL DYSPLASIA TYPE 5
Parent terms: is a autosomal dominant disease; is a multiple epiphyseal dysplasia
Evidence codes: ISO sequence orthology; ISS sequence or structural similarity

Genes annotated directly (1):
- Matn3 (matrilin 3): ISO from CTD; ISO from OMIM; ISO from ClinVar PMID:14729835; 1 more
